GO term: peptide antigen assembly with MHC class I protein complex
Species: Macaca mulatta
Database: Gene Ontology annotations
Description: The binding of a peptide to the antigen binding groove of an MHC class I protein complex. Class I here refers to classical class I molecules.
Identifier: GO:0002502
Parent terms: is a peptide antigen assembly with MHC protein complex; part of MHC class I protein complex assembly; part of antigen processing and presentation of peptide antigen via MHC class I
Aspect: biological process
Evidence codes: IBA biological aspect of ancestor; IEA electronic annotation

Genes annotated directly (4):
- TAPBP (TAP binding protein): involved in, IEA; IBA
- CALR (calreticulin): involved in, IEA
- B2M (beta-2-microglobulin): involved in, IEA
- TAPBPL (TAP binding protein like): involved in, IEA
